urate oxidase activity
Candida albicans SC5314, Gene Ontology annotations

Catalysis of the reaction: urate + O2 + H2O = 5-hydroxyisourate + H2O2.

Identifier: GO:0004846
Parent terms: is a oxidoreductase activity, acting on other nitrogenous compounds as donors, oxygen as acceptor
Aspect: molecular function
Evidence codes: IBA biological aspect of ancestor; IEA electronic annotation

Genes annotated directly (1):
- CAALFM_C200180CA (uncharacterized protein): enables, IEA; IBA
